Disease: infantile hypertrophic cardiomyopathy
Species: Xenopus tropicalis
Database: Alliance of Genome Resources disease annotations
Description: A hypertrophic cardiomyopathy characterized by isolated hypertrophic cardiomyopathy and congestive heart failure that has material basis in mutation in the overlapping mitochondrial genes MTATP6 and MTATP8.
Identifier: DOID:0111753
Parent terms: is a hypertrophic cardiomyopathy
Evidence codes: IEA electronic annotation

Associated genes (1):
- elac2 (elaC ribonuclease Z 2): implicated via orthology, IEA based on TRZ1 (Sce)
